CYPROHEPTADINE
Homo sapiens, DSigDB

Evidence: PubChem bioassay activity

Targets (6):
- TDP1 (tyrosyl-DNA phosphodiesterase 1): Potency 26.6086 uM; Potency 29.8554 uM
- DRD1 (dopamine receptor D1): Potency 1.9953 uM
- HTR7 (5-hydroxytryptamine receptor 7)
- CYP2D6 (cytochrome P450 family 2 subfamily D member 6 (gene/pseudogene)): Potency 2.5119 uM; Potency 3.9811 uM; Potency 12.5893 uM
- AR (androgen receptor): AR Potency (uM) 21.9584 uM
- HTR6 (5-hydroxytryptamine receptor 6)
